Organism: Mus musculus
Source: Enrichr library MGI Mammalian Phenotype 2017
Set type: genes associated with a phenotype

Genes (9):
Kmt2b, Mir1a-1, Cpeb4, Thbd, Dazap1, Mad2l2, Epcam, Loxl2, Mir1a-2

Gene list: MP:0011112 lethality during fetal growth through weaning, incomplete penetrance
